Gene set: Postural Instability
Species: Homo sapiens
Database: Harmonizome dataset DisGeNET Gene-Phenotype Associations
Link: https://www.disgenet.org/browser/0/1/0/C1843921
Set type: phenotype
Association: gene-phenotype associations curated from genetic association studies
Measurement: genetic association by data aggregation from genome-wide association and other genetic association studies

Genes (59):
ABCC6 ADH1C ALDH18A1 ATP13A2 ATP1A3 ATXN2 ATXN3 ATXN8 C19orf12 CACNA1A CACNB4 COQ2 CSF1R CXCR4 DDHD1 DNAJC13 DNAJC6 EIF4G1 ENPP1 FBXO7 GARS1 GBA1 GIGYF2 GLUD2 HTRA2
KCNA1 KCNC3 KCND3 L2HGDH LRRK2 MAPT NPC1 NR4A2 PARK7 PDGFB PDGFRB PINK1 PLA2G6 PNKP PODXL PRKAR1B PRKN RFC1 RNASEH1 RUBCN SLC20A2 SLC30A10 SNCA SNCAIP STUB1
SYNJ1 TAF1 TBP TIMM8A TRPC3 UCHL1 VPS13C VPS35 XPA
